Organism: Homo sapiens
Source: Enrichr library ENCODE Histone Modifications 2015
Set type: genes marked by a histone modification in a cell type, from ChIP-seq
Resource: http://genome.ucsc.edu/ENCODE/downloads.html

Genes (1999):
A4GALT, AADAT, AARD, ABCA17P, ABCA3, ABCC8, ABCG4, ABLIM2, ACADL, ACAN, ACE, ACHE, ACSL6, ACSS3, ACTC1, ACTL6B, ACTN2, ACVR1C, ACVRL1, ADAD1, ADAM11, ADAM12, ADAM3A, ADAMTS1, ADAMTS15,
ADAMTS19, ADAMTS2, ADAMTS20, ADAMTS7, ADAMTS8, ADAMTS9-AS2, ADAMTSL3, ADCY1, ADCY4, ADCY8, ADGRD2, ADGRG2, ADGRG6, ADGRL4, ADGRV1, ADH6, ADM2, ADORA2A-AS1, ADRA1A, ADRA1D, ADRA2B, ADRB3, AFDN, AGGF1, AGTR1,
AHCY, AHNAK2, AIF1L, AK5, AKAIN1, AKAP12, AKAP5, AKR7L, ALDH1A2, ALDH5A1, ALK, ALKAL1, ALOX15, ALOX15P1, ALPL, ALX1, ALX3, AMER2, AMN, AMOT, ANGPTL2, ANGPTL8, ANK1, ANKK1, ANKRD18B,
ANKRD18DP, ANKRD19P, ANKRD30A, ANKRD30B, ANKRD30BP2, ANKRD34B, ANKRD34C, ANKS1B, ANKS6, ANO2, ANP32D, ANXA3, APC2, AQP11, AR, ARFGEF3, ARHGAP20, ARHGAP36, ARHGAP39, ARHGAP40, ARHGAP8, ARHGEF10L, ARHGEF16, ARHGEF28, ARK2C,
ARL10, ARMH4, ARSI, ARSJ, ART1, ARVCF, AS3MT, ASCL4, ASIC1, ASIC2, ASS1, ASXL3, ASZ1, ATOH8, ATP1B2, ATP2C2, ATP6AP2, ATP7B, ATP8A2, ATP9A, ATRNL1, AVP, AXIN2, B3GALT5-AS1, B3GAT2,
B3GNT4, B3GNT9, B4GALNT2, BAAT, BACE2, BARHL1, BATF3, BCAN, BCL6B, BCL9, BCOR, BEAN1, BEND2, BHLHA9, BHMT, BICDL1, BICDL2, BMP3, BMPR1A, BMPR1B, BNC2, BOC, BOK, BOLL, BRD7P3,
BRINP1, BRINP3, BSX, BTC, BTN1A1, C10orf88, C11orf96, C12orf42, C14orf132, C14orf39, C1orf87, C1QL1, C1QL2, C1QL3, C1QTNF1, C1QTNF2, C1QTNF4, C2CD4A, C2CD4D, C2orf72, C3orf70, C3orf80, C6orf141, C7orf57, C8orf34,
CA10, CA12, CA14, CA4, CA7, CABCOCO1, CABLES1, CABP1, CACHD1, CACNA1B, CACNA1D, CACNA1E, CACNA2D1, CACNB2, CACNB4, CACNG2, CACNG3, CADM2, CADM3, CADPS, CADPS2, CALB1, CALCB, CALCR, CAMK2N2,
CAMK4, CAMKV, CAP2, CAPZA3, CARD10, CARTPT, CASC15, CASKIN1, CASR, CAV1, CAV2, CAVIN1, CBLN1, CCBE1, CCDC160, CCDC166, CCDC177, CCDC178, CCDC185, CCDC39, CCDC40, CCDC68, CCER1, CCK, CCKBR,
CCN1, CCND1, CCNI2, CCNO, CCNP, CCNQP1, CCR10, CD276, CD300LD-AS1, CD34, CD70, CD8A, CDC14B, CDC27, CDH11, CDH13, CDH3, CDH6, CDHR1, CDK5R2, CDX1, CDX4, CECR7, CELSR3, CEMIP,
CENPI, CEP15, CERCAM, CFAP144, CFAP144P1, CFAP276, CFAP300, CFAP65, CFAP69, CFAP77, CFAP90, CFTR, CGN, CGNL1, CH25H, CHAD, CHAT, CHDH, CHGB, CHN1, CHP2, CHRDL2, CHRM2, CHRNA3, CHRNA7,
CHST1, CHST6, CHST9, CIART, CIDEA, CIMIP2C, CKB, CLCN4, CLDN1, CLDN11, CLDN3, CLDN5, CLDN8, CLEC14A, CLIC6, CLLU1-AS1, CLMP, CLSTN2, CLSTN3, CLVS1, CLVS2, CMA1, CMTM2, CNGA3, CNMD,
CNNM1, CNPY1, CNTFR, CNTN1, CNTNAP1, COBLL1, COL11A1, COL12A1, COL13A1, COL14A1, COL15A1, COL16A1, COL19A1, COL1A1, COL21A1, COL25A1, COL26A1, COL27A1, COL4A3, COL4A4, COL4A5, COL4A6, COL6A5, COL7A1, COL8A1,
COL9A2, COLEC12, COPZ2, COX7B2, COX8C, COXFA4L2, CPEB1, CPLX2, CPNE4, CPNE5, CPNE9, CPT1C, CPXM1, CR2, CRABP1, CRABP2, CRACDL, CRCT1, CREG2, CRH, CRHBP, CRISP2, CRMA, CRNDE, CSF1,
CSPG4, CSPG5, CST6, CTAGE1, CTHRC1, CWH43, CYGB, CYP11A1, CYP17A1, CYP27B1, CYYR1, DAB1, DACH2, DAZL, DBNDD2, DBX2, DCAF12L1, DCAF4L1, DCAF8L1, DCBLD1, DCC, DCHS1, DCHS2, DCLK2, DDI1,
DDIT4L, DDN, DDX25, DDX4, DEF8, DEFA6, DEFB133, DEGS2, DEUP1, DGKK, DGKZ, DIPK1B, DIPK1C, DIPK2B, DKFZP434A062, DKK1, DKK2, DKK3, DKKL1, DLG5, DLGAP1, DLK1, DLK2, DLL4, DLX2,
DLX3, DMC1, DMPK, DMRT1, DNAAF3, DNAH11, DOC2A, DOCK1, DOCK9, DOK5, DOK6, DPF3, DPYS, DPYSL3, DRAXIN, DRC5, DRD2, DRD4, DRD5, DSC3, DSCAM, DSCAML1, DSEL, DSP, DUOX2,
DUOXA2, DUSP15, DUSP26, DUSP9, EBF3, EBF4, ECE1, ECEL1, ECEL1P2, ECRG4, EDIL3, EFCC1, EFNA1, EFNA3, EFNB2, EFNB3, EFR3B, EFS, EGFL6, EGFL7, EGLN3, EGR2, EGR4, EIF4E1B, EIF5A2,
ELAPOR1, ELAVL3, ELAVL4, ELFN1, ELFN2, ELN, ELOA3BP, ELOVL2, ELOVL4, EMID1, EMILIN3, EML6, EMP2, EMX2, ENO2, ENO4, ENOX1, ENPP1, ENTPD2, ENTPD3, ENTPD8, ENTREP1, EOMES, EPB41L4A, EPHA10,
EPHA5, EPHA6, EPHA7, EPHB4, EPHX4, EPN3, EPO, EPOP, ERC2, ERICH5, ERN2, ERVMER34-1, ERVV-1, ERVV-2, ESAM, ESPN, ESRRG, ESX1, ESYT3, ETNPPL, EVC, EVC2, EYA2, FA2H, FADS6,
FAH, FAM110B, FAM110C, FAM120A2P, FAM131B, FAM131C, FAM133A, FAM135B, FAM149A, FAM153CP, FAM162B, FAM163A, FAM167A, FAM171A1, FAM171A2, FAM174B, FAM181B, FAM184B, FAM3A, FAM3B, FAM43B, FAM47E-STBD1, FAM50B, FAM78B, FAM81A,
FAT4, FAXC, FBLL1, FBLN1, FBLN7, FBN1, FBXL21P, FBXO3, FCGR3B, FCRLB, FEM1C, FERD3L, FERMT1, FERMT2, FGD3, FGF11, FGF14, FGF17, FGF19, FGF2, FGF20, FGF5, FHDC1, FIGN, FJX1,
FKBP10, FLJ16779, FLJ25363, FLJ35024, FLJ35946, FLJ36000, FLJ43390, FLJ46361, FLNA, FLT1, FMN2, FN1, FNDC4, FNDC5, FOXB1, FOXD2-AS1, FOXE3, FOXI3, FOXP2, FRAS1, FREM2, FREM3, FRMD5, FRMPD1, FRMPD4,
FRZB, FSIP2, FTHL17, FTX, FXYD6, FXYD6-FXYD2, FXYD7, FZD10, FZD10-AS1, FZD4, G6PD, GAB4, GABBR2, GABRA1, GABRA4, GABRB1, GABRB2, GABRD, GABRG2, GAD2, GAL, GALNT12, GALNT13, GALNT14, GALNT16,
GALNTL6, GALR1, GAREM1, GAREM2, GAS2, GAS6, GATM, GBX2, GCKR, GCOM1, GDAP1L1, GDF10, GEM, GEMIN8, GFI1B, GFRA1, GFRA2, GHSR, GIPC2, GJA4, GJB3, GJB6, GJC1, GJD2, GLB1L2,
GLB1L3, GLDC, GLDN, GLI1, GLIS3, GLP1R, GLS2, GLT8D2, GLTPD2, GMNC, GNA14, GNAL, GNAO1-AS1, GNG12, GNG4, GNMT, GOLGA2P5, GOLGA7B, GOLGA8A, GOLGA8B, GP1BB, GPC3, GPC4, GPM6B, GPR101,
GPR12, GPR135, GPR139, GPR143, GPR149, GPR158, GPR161, GPR25, GPR37, GPR4, GPR50, GPR6, GPR63, GPR68, GPR83, GPRC5A, GPRC5B, GPRC5C, GPRIN1, GPRIN2, GPSM1, GRB14, GRB7, GREB1L, GREM1,
GREM2, GRHL2, GRHL3, GRIA3, GRIA4, GRID2, GRIK1, GRIK2, GRIK3, GRIN1, GRIN2A, GRIN2B, GRIN2C, GRIN2D, GRIPAP1, GRM3, GRP, GRWD1, GSC, GSG1L, GSPT2, GSX1, GSX2, GXYLT2, GYG2,
H1-0, H2AC2P, H3-4, H3C1, H3C6, HABP4, HAP1, HAPLN1, HAPLN3, HAS2-AS1, HAS3, HBM, HBQ1, HDAC6, HDAC9, HDGFL1, HDGFL3, HECW1, HECW2, HELT, HES1, HES3, HES5, HES7, HEY2,
HHIP, HIC1, HID1, HIVEP3, HMCN1, HMGA2, HMGCLL1, HOOK1, HORMAD2, HOTAIRM1, HOXA1, HOXA13, HOXA2, HOXB6, HPCA, HPGD, HPSE2, HPVC1, HRK, HS3ST1, HS3ST2, HS3ST4, HS3ST6, HSF4, HSPA12A,
HSPA12B, HSPA7, HTR1A, HTR6, HUS1B, HYDIN, HYKK, HYMAI, ID3, ID4, IDH3G, IFNLR1, IGDCC3, IGDCC4, IGF2-AS, IGF2BP3, IGFBP1, IGFBP2, IGFBPL1, IGSF21, IGSF3, IGSF9B, IKZF3, IL12RB2, IL17C,
IL17D, IL17RB, IL17REL, IL1R1, IL1RAPL2, IL20RA, INA, INHA, INPP4B, IQSEC1, IRS1, IRX1, ISL1, ISM1, ISM2, ITGA11, ITGA3, ITGA8, ITGB3, ITIH5, ITPRID1, JAKMIP1, JAM3, JPH1, JPH2,
JPH3, JPH4, KANK1, KAZN, KBTBD13, KCNA1, KCNA5, KCNA6, KCNB2, KCND2, KCND3, KCNF1, KCNG1, KCNG2, KCNH1, KCNH4, KCNIP4, KCNJ12, KCNJ6, KCNJ9, KCNK1, KCNK15, KCNK17, KCNK3, KCNK4,
KCNQ2, KCNS2, KCNT2, KCNV1, KDF1, KDR, KHDRBS3, KIAA1217, KIF19, KIF25, KIF26A, KIF5A, KIF7, KIFC3, KIRREL3, KIT, KLC2, KLF15, KLF5, KLHL14, KLHL34, KLHL35, KLKB1, KLRC1, KREMEN1,
KREMEN2, KRT18P55, KRT19, KRT222, KRT7, KRT72, KRTAP10-8, KRTAP10-9, KRTAP12-3, KRTAP19-1, KRTAP19-2, KRTAP19-4, KRTAP19-6, KRTAP20-1, KRTAP20-3, KRTAP22-1, KRTAP24-1, KRTAP6-2, L1TD1, L3MBTL1, LAD1, LAG3, LAMA2, LAMA3, LAMA4,
LAMA5, LAMB1, LAMC2, LARP6, LAYN, LBH, LGI2, LGI3, LHCGR, LHFPL3, LHFPL4, LHX1, LHX5, LIF, LIN28A, LINC00092, LINC00472, LINC00473, LINC00475, LINC00477, LINC01193, LINC01558, LINC01559, LINC02381, LINC02393,
LINC02872, LINC03040, LINGO1, LIPG, LLGL2, LMNA, LMOD1, LMTK3, LOC100126784, LOC100128071, LOC100128531, LOC100128675, LOC100128787, LOC100128811, LOC100129520, LOC100129620, LOC100129662, LOC100129794, LOC100130148, LOC100130386, LOC100131208, LOC100131366, LOC100131551, LOC100132352, LOC100144602,
LOC100190938, LOC100190940, LOC100287216, LOC100287616, LOC100287704, LOC100287834, LOC100287846, LOC100288524, LOC100288748, LOC100288814, LOC100288911, LOC100288974, LOC100289211, LOC100499467, LOC100505776, LOC100505806, LOC100506394, LOC100506409, LOC100506451, LOC100506730, LOC100506779, LOC100506810, LOC100506939, LOC100506994, LOC100507043,
LOC100507050, LOC100507194, LOC100507205, LOC100507218, LOC100507421, LOC100526771, LOC143666, LOC145663, LOC146513, LOC158696, LOC200726, LOC253962, LOC284080, LOC284688, LOC284798, LOC284801, LOC285484, LOC285577, LOC286002, LOC286189, LOC339685, LOC340544, LOC347411, LOC387895, LOC392364,
LOC399708, LOC400680, LOC401320, LOC440461, LOC440925, LOC441177, LOC494141, LOC63930, LOC642236, LOC643542, LOC644649, LOC645166, LOC646508, LOC646576, LOC646903, LOC648740, LOC648809, LOC649395, LOC728012, LOC728558, LOC729911, LOC729970, LOC730755, LOC91149, LONRF2,
LOX, LOXL2, LOXL4, LPAR3, LPL, LRAT, LRCH2, LRFN5, LRP1B, LRP2, LRP4, LRRC10B, LRRC4C, LRRC7, LRRC75A, LRRN1, LRRN2, LTBP1, LTK, LURAP1L, LUZP2, LUZP4, LVRN, LYPD5, LYPD6,
LYPD6B, LZTS3, MAB21L2, MACF1, MACROD2, MACROD2-AS1, MACROH2A2, MAD2L2, MAEL, MAGEB18, MAGEB2, MAGEB6, MAGEC3, MAGI1, MAGI2, MAGI2-AS3, MAL, MAL2, MALL, MAMLD1, MANEAL, MAOA, MAP1B, MAP7D2, MAPK11,
MAPK12, MAPK8IP2, MARCHF1, MARCHF4, MARK1, MAST1, MATN2, MATN3, MBNL3, MCF2L, MCF2L2, MCHR2, MCOLN3, MDFI, MDGA1, MECOM, MECP2, MED12L, MEDAG, MEG3, MEIOB, MEIOC, MEIS1, MEOX2, MESTIT1,
METTL24, MFAP3L, MFSD2B, MGA, MGARP, MGAT3, MGAT5B, MGC12916, MIAT, MICAL3, MID2, MINAR1, MIR1-1HG, MIR105-2, MIR1197, MIR124-3, MIR1258, MIR125B1, MIR127, MIR1295A, MIR132, MIR134, MIR137, MIR148A, MIR152,
MIR184, MIR193B, MIR196A2, MIR21, MIR299, MIR3173, MIR3177, MIR3197, MIR31HG, MIR34B, MIR34C, MIR3650, MIR3689A, MIR3689B, MIR3689D2, MIR3689E, MIR3689F, MIR379, MIR380, MIR382, MIR411, MIR4255, MIR4264, MIR4456, MIR4488,
MIR4500, MIR4535, MIR4792, MIR485, MIR504, MIR509-1, MIR519B, MIR548Y, MIR663A, MIR668, MIR767, MIR891A, MIR9-1, MIR9-1HG, MIXL1, MKRN9P, MKX, MLPH, MLXIPL, MMP11, MMP15, MMP16, MMP2, MMP24, MMP28,
MN1, MOCOS, MORC2, MORC2-AS1, MORF4L2, MOS, MPP2, MRAP2, MRPL50, MRS2P2, MSC, MSL3, MT1A, MT1G, MT1H, MT1IP, MT3, MTMR7, MTNR1B, MTUS1, MTX3, MXRA7, MYCN, MYEF2, MYH10,
MYH11, MYH14, MYLK, MYO10, MYO1D, MYO3A, MYO5C, MYO6, MYOD1, MYOM2, MYRF, MYRIP, MYZAP, N4BP3, NAA11, NACAD, NAGS, NAP1L3, NBL1, NCKAP1, NCMAP, NCOR1P1, NDFIP2, NDNF, NDP,
NDRG2, NEBL, NECAB1, NECTIN3, NECTIN3-AS1, NEFH, NEFL, NEFM, NEIL1, NELL1, NEO1, NES, NETO1, NEURL1, NEUROD2, NEUROG2, NEUROG3, NFASC, NFATC2, NFATC4, NGF, NGFR, NHSL2, NID2, NIM1K,
NINL, NIPAL1, NKAIN1, NKAIN3, NKAIN4, NKAPL, NKD1, NKX1-2, NKX2-4, NKX2-5, NKX2-6, NKX2-8, NKX3-1, NLGN1, NLRP11, NLRP13, NLRP4, NLRP5, NLRP8, NMBR, NME8, NMNAT2, NMU, NMUR2, NNAT,
NODAL, NOL4, NOS1, NOS3, NOTO, NOX5, NOXO1, NPAS2, NPAS4, NPBWR1, NPFFR2, NPHS2, NPM2, NPNT, NPPB, NPPC, NPR1, NPTX2, NPTXR, NPW, NPY1R, NPY2R, NPY4R, NPY5R, NR1I3,
NR2E1, NR3C2, NRG1, NRG2, NRK, NRP1, NRP2, NRXN1, NSG1, NT5C1A, NT5E, NTF3, NTN4, NTNG1, NTRK2, NUAK1, NWD2, NXNL2, NXPH2, NXPH3, OBSL1, OFD1, OGT, OLAH, OLFM2,
OLFM3, OLIG2, OOEP, OPCML, OPRD1, OPRK1, OPRM1, OR10H3, OR10H4, OR10Q1, OR13C4, OR13C8, OR1B1, OR1L4, OR1L8, OR2L13, OR4C3, OR4D5, OR4K17, OR4M1, OR4N4, OR51I1, OR5D16, OR5L1, OR6P1,
OR7E156P, OR8H3, OR8J1, OSBP2, OSBPL10, OSBPL6, OSMR, OSR1, OTOP1, OTOP3, OTUD6A, OVOL2, P2RY6, P3H4, PABPC3, PABPC4L, PABPC5, PAGE5, PAK6-AS1, PALM2AKAP2, PALM3, PAMR1, PAPOLB, PAPPA, PAQR9,
PARM1, PARVA, PASD1, PAX6-AS1, PAX8, PCDH1, PCDH10, PCDH17, PCDH19, PCDH20, PCDH7, PCDH8, PCDH9, PCGF2, PCLO, PCP4L1, PCSK1, PCSK6, PCSK9, PDE1B, PDE2A, PDE3A, PDE4DIP, PDE8B, PDGFB,
PDGFRA, PDGFRL, PDHA1, PDHA2, PDIA3P1, PDLIM3, PDPN, PDZRN4, PEAR1, PEG10, PERP, PEX5L, PFN2, PGAP4, PGCKA1, PGK1, PGK2, PGM5P2, PGR, PHACTR3, PHF21B, PHF24, PHF8, PHKA2, PHLDA3,
PHLDB1, PHOX2A, PHOX2B, PHYHIPL, PIANP, PIEZO2, PIGA, PIN1P1, PITX3, PKDCC, PKNOX2, PKP1, PLCD1, PLCE1, PLCZ1, PLEKHA7, PLEKHD1, PLEKHH1, PLEKHH2, PLOD2, PLP2, PLPPR4, PLPPR5, PLS3, PLXDC1,
PNMA8B, PNOC, PNPLA5, PODN, POF1B, POM121L12, POMC, POPDC1, POPDC1-AS1, POTEC, POTED, POTEH, POU3F2, POU3F3, POU3F4, POU5F1B, POU5F2, PPFIA2, PPL, PPM1E, PPP1R14C, PPP1R1A, PPP1R1B, PPP1R2C, PPP1R36,
PPP1R3C, PPP4R3C, PRDM13, PRDM14, PRKAA2, PRKD1, PRLHR, PROKR2, PROM1, PRPS2, PRR15, PRR18, PRR23A, PRR23B, PRR23C, PRR5, PRR5-ARHGAP8, PRRG1, PRRT1, PRRT2, PRSS12, PRSS23, PRSS3, PRSS35, PRSS38,
PRUNE2, PSAT1, PSMA8, PTCHD1, PTCHD3, PTCHD4, PTGER3, PTGFR, PTGIS, PTH2R, PTHLH, PTMS, PTPN14, PTPN21, PTPN3, PTPN5, PTPRD, PTPRF, PTPRG, PTPRK, PTPRN, PTPRO, PTPRU, PTPRZ1, PURPL,
PYDC1, PYGO1, PYHIN1, PYY, QRFPR, RAB15, RAB37, RAB3B, RAB3C, RAB9A, RAD51AP2, RAET1G, RAI14, RALYL, RAMP2, RANBP17, RAP1GAP, RAPGEF4, RARB, RASD2, RASGRF1, RASGRF2, RASL10A, RASL12, RASSF10,
RASSF8, RBFOX2, RBM20, RBM24, RBM44, RBMXL2, RBP1, RBPMS2, RCAN2, RDH13, RDH16, RELN, REM1, REREP3, RERG, RESP18, RFPL2, RFPL3, RFX6, RGMB, RGS17, RGS22, RGS6, RGS7BP, RHBDF1,
RHBDL3, RHCG, RHOD, RIC3, RIPPLY2, RIPPLY3, RMST, RNF126P1, RNF152, RNF157, RNF180, RNF182, RNF207, RNF220, ROCK1P1, ROR1, RORA, RP2, RPA2, RPL10, RPRM, RPS6KA2, RPSAP52, RRAD, RSPO1,
RSPO2, RSPO4, RTBDN, RTKN, RTL4, RTN4RL1, RTN4RL2, RUNDC3B, RXFP3, RXRG, RYR2, S1PR5, SACK1B, SALL2, SALL4, SAMD11, SAMD14, SAT1, SCAMP5, SCAND3, SCD, SCGB2B2, SCGN, SCN3B, SCN5A,
SCNN1B, SCNN1G, SCRT1, SCUBE2, SDC2, SDK1, SDK2, SDR42E1, SEC14L2, SEC14L4, SEC31B, SEMA3F, SEMA4C, SEMA4F, SEMA5A, SEMA5B, SEMA6A, SEPTIN3, SEPTIN8, SERP2, SERTAD4, SERTAD4-AS1, SERTM1, SEZ6, SEZ6L2,
SFMBT2, SFRP1, SGCE, SGPP2, SH2D4A, SH3BGRL2, SH3GL2, SH3KBP1, SH3PXD2A, SH3PXD2B, SH3RF3, SHC3, SHC4, SHCBP1L, SHE, SHISA2, SHISA3, SHISA4, SHISA8, SHISAL2B, SHOX2, SIAH3, SIX4, SIX6, SLC10A4,
SLC12A5, SLC12A8, SLC13A5, SLC15A1, SLC16A10, SLC16A11, SLC16A2, SLC16A8, SLC16A9, SLC17A6, SLC18A2, SLC1A1, SLC1A2, SLC22A17, SLC22A31, SLC24A4, SLC25A21, SLC25A4, SLC25A51P1, SLC26A4, SLC2A10, SLC2A14, SLC2A4, SLC30A10, SLC30A2,
SLC30A4, SLC35F4, SLC35G2, SLC35G5, SLC38A3, SLC44A3, SLC45A2, SLC4A10, SLC4A11, SLC4A3, SLC5A1, SLC60A1, SLC66A1LP, SLC6A11, SLC6A15, SLC6A17, SLC6A2, SLC6A20, SLC6A4, SLC6A7, SLC7A10, SLC7A14, SLC7A2, SLC7A4, SLC8A3,
SLC9A2, SLC9A5, SLCO2A1, SLCO4A1, SLCO5A1, SLFN12L, SLIT1, SLIT2, SLIT3, SLITRK1, SMARCA1, SMIM10L2B, SMIM43, SMOC1, SMOC2, SMTNL2, SNAI2, SNAP25, SNAP91, SNCAIP, SNCB, SNPH, SNRPB2, SNX16, SORCS1,
SORCS3, SOX18, SOX2, SOX3, SP5, SP8, SP9, SPACA1, SPAG6, SPATA22, SPEG, SPESP1, SPINK2, SPINT1, SPON1, SPRY4, SPSB4, SPTSSB, SPX, SRD5A1P1, SRPX, SRRM4, SSR4, SST, SSTR1,
SSTR2, ST6GALNAC5, ST8SIA2, STAC2, STC1, STC2, STEAP2, STK32A, STK33, STMN2, STMND1, STOX2, STXBP5L, STXBP6, SULT4A1, SUMO1P3, SUSD4, SUSD5, SV2B, SV2C, SVEP1, SYAP1, SYCP1, SYDE2, SYN2,
SYN3, SYNDIG1, SYNE2, SYNGR3, SYNPR, SYT12, SYT14, SYT15, SYT5, SYT7, SYT9, TAC1, TACR1, TACSTD2, TAL1, TBC1D30, TBX1, TBX21, TBX3, TBX4, TCEA3, TCEANC, TCF24, TCF7L1, TCL1A,
TDH, TDRD10, TDRD5, TDRD6, TDRG1, TDRP, TEAD2, TEAD4, TEKT1, TENM4, TEX13A, TEX28, TF, TFCP2L1, TFDP3, TFE3, TFPI2, THBS4, THPO, THRB, THSD7A, THY1, TIAM1, TIGD7, TIMP3,
TJP1, TKTL1, TKTL2, TLCD3A, TLCD3B, TLCD4-RWDD3, TLL1, TLL2, TLX2, TMC5, TMCC2, TMEFF1, TMEFF2, TMEM108, TMEM121, TMEM130, TMEM132A, TMEM132E, TMEM132E-DT, TMEM150C, TMEM151A, TMEM151B, TMEM178A, TMEM179, TMEM181,
TMEM196, TMEM215, TMEM233, TMEM235, TMEM26, TMEM266, TMEM37, TMEM45B, TMEM47, TMEM51, TMEM51-AS1, TMEM54, TMEM63C, TMEM74, TMEM74B, TMEM98, TMOD1, TNFRSF18, TNFRSF8, TNK1, TOX2, TOX3, TPBG, TPM1, TRABD2A,
TRAF4, TRAPPC2, TRH, TRHDE, TRIM17, TRIM36, TRIM60, TRIM71, TRO, TRPC1, TRPC3, TRPC4, TRPC5, TRPC6, TSC22D3, TSLP, TSPAN11, TSPAN12, TSPAN6, TSPAN7, TSPAN9, TSPEAR, TSPYL6, TSSK3, TTC28,
TTC39A, TTC9, TTLL6, TTLL9, TTPA, TTYH1, TUBA8, TUBB2B, TUBB3, TYR, UACA, UBE2QL1, UBQLNL, UCHL1, UCP1, UGT8, ULBP1, UNC13C, UNC5C, UPB1, USH1G, USP43, UTF1, VANGL1, VAT1L,
VCX, VEGFC, VGLL2, VGLL3, VLDLR, VMO1, VSNL1, VSTM2L, VWA1, VWA2, VWCE, WDR86, WFDC2, WHRN, WIF1, WIPF3, WNK3, WNK4, WNT10A, WNT2, WNT3, WNT3A, WNT4, WNT6, WNT7B,
WNT9A, WNT9B, WSCD1, WSCD2, WWTR1-AS1, XCR1, XKR6, XKRX, YES1, YY2, ZACN, ZBTB20-AS1, ZBTB7C, ZBTB8A, ZBTB8B, ZCCHC12, ZDHHC22, ZFPM1, ZFR2, ZFYVE9, ZMYND11, ZNF189, ZNF208, ZNF233, ZNF239,
ZNF280B, ZNF285, ZNF30, ZNF347, ZNF365, ZNF385B, ZNF404, ZNF518B, ZNF521, ZNF599, ZNF626, ZNF630, ZNF663P, ZNF665, ZNF727, ZNF729, ZNF75A, ZNF804B, ZNF833P, ZNF860, ZNF99, ZNRF3, ZPBP2, ZRANB2-AS1

Gene set: H3K9me3 CD14-positive monocyte hg19
